Cell type: Immature neutrophil, Plasma
Species: Homo sapiens
Database: CellMarker 2.0
Cell Ontology: CL:0000776
Papers: Dexamethasone modulates immature neutrophils and interferon programming in severe COVID-19. Nature medicine 2021 (PMID 34782790)
Tissue: Plasma
Condition: normal

Marker genes (1):
- TOP2A (DNA topoisomerase II alpha): experiment (PMID 34782790)
